CTF4
Saccharomyces cerevisiae, YeastEnrichr library PPI Hubs BioGRID 2018

Set type: interaction partners of the named gene

Genes (56):
CDC45, CHL1, CSE4, CTF4, DHH1, DIA2, DNA2, DPB2, ESA1, HSP82, ISW1, MCM10, MCM2, MCM3, MCM4, MCM5, MCM6, MCM7, MMS1, MMS22, MRC1, NAB2, NAM7, NPR1, PHO85,
POL1, POL12, POL2, POL30, PRE5, PRI1, PRI2, PRP40, PRR1, PSF1, PSF2, PSF3, PUF3, RAD14, RFA1, RFA2, RFC2, RFC3, RFC4, RPC82, RSP5, RTT101, SBP1, SLD5, SSA1,
SSA2, SSB1, SSB2, SSM4, TOF2, TOS3
